wound healing, spreading of epidermal cells
Homo sapiens, Harmonizome dataset GO Biological Process Annotations 2025

The migration of an epidermal cell along or through a wound gap that contributes to the reestablishment of a continuous epidermis. (Gene Ontology, GO_0035313)

Link: http://amigo.geneontology.org/amigo/term/GO:0035313
Set type: biological process
Association: gene-biological process associations from curated gene annotations
Measurement: association by literature curation

Genes (13):
- ACVRL1 (activin A receptor like type 1)
- ADAM17 (ADAM metallopeptidase domain 17)
- ARHGAP24 (Rho GTPase activating protein 24)
- COL5A1 (collagen type V alpha 1 chain)
- ITGA5 (integrin subunit alpha 5)
- ITGAV (integrin subunit alpha V)
- ITGB1 (integrin subunit beta 1)
- ITGB3 (integrin subunit beta 3)
- ITGB5 (integrin subunit beta 5)
- LRG1 (leucine rich alpha-2-glycoprotein 1)
- MMP12 (matrix metallopeptidase 12)
- PLET1 (placenta expressed transcript 1)
- WNT7A (Wnt family member 7A)
